Phenotype: Coxa vara
Organism: Homo sapiens
Source: Human Phenotype Ontology gene annotations
Coxa vara includes all forms of decrease of the femoral neck shaft angle (the angle between the neck and the shaft of the femur) to less than 120 degrees.
Identifier: HP:0002812
Parent terms: is a Abnormal femoral neck morphology

Genes with this phenotype in their diseases (65):
- ATP7A (ATPase copper transporting alpha): Occipital horn syndrome (ORPHA:198, occasional)
- RUNX2 (RUNX family transcription factor 2): cleidocranial dysplasia 1 (OMIM:119600, 1/3); Cleidocranial dysplasia (ORPHA:1452, occasional)
- EXT1 (exostosin glycosyltransferase 1): exostoses, multiple, type 1 (OMIM:133700)
- CCN6 (cellular communication network factor 6): progressive pseudorheumatoid arthropathy of childhood (OMIM:208230); Progressive pseudorheumatoid dysplasia (ORPHA:1159, occasional)
- RSPRY1 (ring finger and SPRY domain containing 1): Progressive spondyloepimetaphyseal dysplasia-short stature-short fourth metatarsals-intellectual disability syndrome (ORPHA:457395, frequent)
- COL10A1 (collagen type X alpha 1 chain): Schmid metaphyseal chondrodysplasia (OMIM:156500, 7/7); Metaphyseal chondrodysplasia, Schmid type (ORPHA:174, very frequent)
- KDELR2 (KDEL endoplasmic reticulum protein retention receptor 2): osteogenesis imperfecta, type 21 (OMIM:619131, 1/6)
- TRAPPC2 (trafficking protein particle complex subunit 2): Spondyloepiphyseal dysplasia tarda (ORPHA:93284, occasional); spondyloepiphyseal dysplasia tarda, X-linked (OMIM:313400)
- CANT1 (calcium activated nucleotidase 1): Desbuquois dysplasia 1 (OMIM:251450); Desbuquois syndrome (ORPHA:1425, frequent)
- MATN3 (matrilin 3): multiple epiphyseal dysplasia type 5 (OMIM:607078, 2/7)
- SBDS (SBDS ribosome maturation factor): Shwachman-Diamond syndrome 1 (OMIM:260400)
- TONSL (tonsoku like, DNA repair protein): SPONASTRIME dysplasia (ORPHA:93357, occasional); spondyloepimetaphyseal dysplasia, sponastrime type (OMIM:271510)
- IHH (Indian hedgehog signaling molecule): Acrocapitofemoral dysplasia (ORPHA:63446, very frequent); acrocapitofemoral dysplasia (OMIM:607778)
- MMP13 (matrix metallopeptidase 13): spondyloepimetaphyseal dysplasia, Missouri type (OMIM:602111)
- RAD21 (RAD21 cohesin complex component): Cornelia de Lange syndrome 4 (OMIM:614701, 1/2)
- XYLT1 (xylosyltransferase 1): Desbuquois syndrome (ORPHA:1425, frequent)
- DNAJC21 (DnaJ heat shock protein family (Hsp40) member C21): Shwachman-Diamond syndrome 1 (OMIM:260400)
- CRTAP (cartilage associated protein): osteogenesis imperfecta type 7 (OMIM:610682, 8/8)
- HSPG2 (heparan sulfate proteoglycan 2): Schwartz-Jampel syndrome type 1 (OMIM:255800); Schwartz-Jampel syndrome (ORPHA:800, frequent)
- TCIRG1 (T cell immune regulator 1, ATPase H+ transporting V0 subunit a3): autosomal recessive osteopetrosis 1 (OMIM:259700)
- RMRP (RNA component of mitochondrial RNA processing endoribonuclease): cartilage-hair hypoplasia (OMIM:250250, 54/86)
- COL9A3 (collagen type IX alpha 3 chain): Multiple epiphyseal dysplasia due to collagen 9 anomaly (ORPHA:166002, occasional)
- SERPINF1 (serpin family F member 1): osteogenesis imperfecta type 6 (OMIM:613982)
- DDRGK1 (DDRGK domain containing 1): spondyloepimetaphyseal dysplasia, Shohat type (OMIM:602557)
- NKX3-2 (NK3 homeobox 2): spondylo-megaepiphyseal-metaphyseal dysplasia (OMIM:613330, 3/3)
- EXTL3 (exostosin like glycosyltransferase 3): immunoskeletal dysplasia with neurodevelopmental abnormalities (OMIM:617425, 1/3)
- PCNT (pericentrin): Microcephalic osteodysplastic primordial dwarfism type II (ORPHA:2637, very frequent); microcephalic osteodysplastic primordial dwarfism type II (OMIM:210720)
- COL9A1 (collagen type IX alpha 1 chain): Multiple epiphyseal dysplasia due to collagen 9 anomaly (ORPHA:166002, occasional); Stickler syndrome, type 4 (OMIM:614134, 2/3)
- PEX5 (peroxisomal biogenesis factor 5): rhizomelic chondrodysplasia punctata type 5 (OMIM:616716, 2/4)
- RPL13 (ribosomal protein L13): spondyloepimetaphyseal dysplasia, Isidor-Toutain type (OMIM:618728, 4/4)
- RNU4ATAC (RNA, U4atac small nuclear): Lowry-Wood syndrome (ORPHA:1824, frequent)
- FN1 (fibronectin 1): spondylometaphyseal dysplasia, 'corner fracture' type (OMIM:184255, 3/9); Spondylometaphyseal dysplasia, 'corner fracture' type (ORPHA:93315, very frequent)
- COL27A1 (collagen type XXVII alpha 1 chain): Steel syndrome (OMIM:615155, 1/2)
- FKBP10 (FKBP prolyl isomerase 10): Bruck syndrome 1 (OMIM:259450); osteogenesis imperfecta type 11 (OMIM:610968, 3/19)
- TTI1 (TELO2 interacting protein 1): neurodevelopmental disorder with microcephaly and movement abnormalities (OMIM:620445, 1/10)
- SLC4A10 (solute carrier family 4 member 10): neurodevelopmental disorder with hypotonia and characteristic brain abnormalities (OMIM:620746, 1/5)
- COMP (cartilage oligomeric matrix protein): Multiple epiphyseal dysplasia type 1 (ORPHA:93308, very rare)
- POP1 (POP1 ribonuclease P/MRP subunit): anauxetic dysplasia 2 (OMIM:617396)
- PRG4 (proteoglycan 4): Camptodactyly-arthropathy-coxa-vara-pericarditis syndrome (ORPHA:2848, very frequent); camptodactyly-arthropathy-coxa vara-pericarditis syndrome (OMIM:208250)
- FLNB (filamin B): spondylocarpotarsal synostosis syndrome (OMIM:272460)
- TRPV4 (transient receptor potential cation channel subfamily V member 4): spondylometaphyseal dysplasia, Kozlowski type (OMIM:184252); Spondylometaphyseal dysplasia, Kozlowski type (ORPHA:93314, frequent)
- FZD2 (frizzled class receptor 2): Autosomal dominant Robinow syndrome (ORPHA:3107, occasional)
- ENPP1 (ectonucleotide pyrophosphatase/phosphodiesterase 1): Autosomal recessive hypophosphatemic rickets (ORPHA:289176, very frequent)
- SLC26A2 (solute carrier family 26 member 2): Multiple epiphyseal dysplasia type 4 (ORPHA:93307, frequent)
- WNT5A (Wnt family member 5A): Autosomal dominant Robinow syndrome (ORPHA:3107, occasional)
- UFSP2 (UFM1 specific peptidase 2): Hip dysplasia, Beukes type (ORPHA:2114, occasional)
- DYM (dymeclin): Dyggve-Melchior-Clausen disease (ORPHA:239, occasional)
- ATP6V0A2 (ATPase H+ transporting V0 subunit a2): Wrinkly skin syndrome (ORPHA:2834, very frequent); wrinkly skin syndrome (OMIM:278250)
- SRP54 (signal recognition particle 54): Shwachman-Diamond syndrome 1 (OMIM:260400)
- CFAP410 (cilia and flagella associated protein 410): axial spondylometaphyseal dysplasia (OMIM:602271)
- TBX4 (T-box transcription factor 4): coxopodopatellar syndrome (OMIM:147891)
- ORC6 (origin recognition complex subunit 6): Meier-Gorlin syndrome 3 (OMIM:613803)
- NDC1 (NDC1 transmembrane nucleoporin): neurodevelopmental disorder with achalasia, polyneuropathy, and alacrima (OMIM:621328, 1/1)
- MEGF8 (multiple EGF like domains 8): MEGF8-related Carpenter syndrome (OMIM:614976, 1/5)
- AIFM1 (apoptosis inducing factor mitochondria associated 1): spondyloepimetaphyseal dysplasia, Bieganski type (OMIM:300232)
- CSGALNACT1 (chondroitin sulfate N-acetylgalactosaminyltransferase 1): Desbuquois syndrome (ORPHA:1425, frequent)
- EXT2 (exostosin glycosyltransferase 2): exostoses, multiple, type 2 (OMIM:133701)
- COL9A2 (collagen type IX alpha 2 chain): Multiple epiphyseal dysplasia due to collagen 9 anomaly (ORPHA:166002, occasional)
- DVL3 (dishevelled segment polarity protein 3): Autosomal dominant Robinow syndrome (ORPHA:3107, occasional)
- SLC2A10 (solute carrier family 2 member 10): Arterial tortuosity syndrome (ORPHA:3342, occasional)
- DMP1 (dentin matrix acidic phosphoprotein 1): Autosomal recessive hypophosphatemic rickets (ORPHA:289176, very frequent)
- NFIX (nuclear factor I X): Marshall-Smith syndrome (OMIM:602535, 1/2)
- COL2A1 (collagen type II alpha 1 chain): spondylometaphyseal dysplasia, 'corner fracture' type (OMIM:184255, 3/9); spondylometaphyseal dysplasia Algerian type (OMIM:184253); spondyloepimetaphyseal dysplasia, Strudwick type (OMIM:184250, 1/2); 5 more
- DVL1 (dishevelled segment polarity protein 1): Autosomal dominant Robinow syndrome (ORPHA:3107, occasional)
- PCYT1A (phosphate cytidylyltransferase 1A, choline): Spondylometaphyseal dysplasia-cone-rod dystrophy syndrome (ORPHA:85167, very frequent); spondylometaphyseal dysplasia-cone-rod dystrophy syndrome (OMIM:608940)
